Organism: Homo sapiens
Source: Harmonizome dataset Klijn et al., Nat. Biotechnol., 2015 Cell Line Gene Expression Profiles
Set type: cell line
Association: gene-cell line associations by differential expression of gene across cell lines
Measurement: gene expression by RNA-seq

High expression (674):
ANKS6, ITPR3, POMGNT2, KIF9-AS1, BIN1, NOSIP, PTPN3, CCDC51, SEC14L1, APEH, TBCD, POC1A, LINC01465, BAP1, GSTCD, SCAP, PIH1D1, NUDT9, LIG1, SCAF1, GALNT12, SH2D3A, FLOT2, TRAIP, DBNDD1,
SIPA1L3, SMPD4, ORC4, KAZN, DMKN, TRNP1, TBC1D9B, IFRD2, TMEM238, TATDN2, DCBLD2, ACOT9, LASP1NB, NDUFAF3, LOC729162, ARMC7, HEXIM2, UBE2E2, PPL, PTOV1, MIR4749, TMEM160, PLCD3, BAIAP2, SFMBT1,
WTIP, CCDC120, SSH2, DNM2, SLC25A23, ZNF670, CCDC71, OSBPL10, BCL2L12, FCHSD1, C1QTNF9B, CDK16, JADE2, DCAKD, UROS, PXMP2, POU5F1, PPP1R37, MAPKAPK3, ACBD4, RBBP7, NME6, TOGARAM2, ASRGL1, STAG1,
WWC1, MIR1229, ERCC3, CORT, RASSF7, PRPF31, TK2, TSPAN17, QRICH1, WDR45B, ALCAM, STRN4, HOXA5, HDAC7, ID2, BCL7B, SCRN2, UBE2D2, BCL2L1, MZT2B, TMA7, TK1, EWSR1, HNRNPAB, POLD1,
SPRY1, SEPTIN10, FYCO1, ZNF205, CCDC85C, POLDIP2, TADA3, LOC100131655, FGF18, COL18A1, USF2, MRPL38, DENND6A, BCAT2, NDUFA3, PPP1R13L, SNRNP70, RPL13AP20, MSH4, UNC13D, CDR2L, LSMEM2, COX11, MYEOV, URAHP,
TMEM120B, TUBG1, FBXO17, APOL1, GLB1, ANKRD13C-DT, FUNDC1, RGL3, AURKC, FAM222B, EXOSC7, CCDC192, RNASET2, SAE1, CHTF8, FAM168B, ALS2CL, MINK1, CREB5, FANCD2, HROB, YIF1B, WDR33, RAB34, NDUFAF8,
MACROD2, IRF3, CHCHD6, DMTN, RELL2, SORBS3, ZNF205-AS1, PGP, LINC03040, SLC48A1, CTBP2, RBM15B, TNFSF9, SERPINF2, ERCC2, PLCB4, MAP2K3, ITGB8, TMEM225B, DNAH5, LRRC42, DNAJC7, ACTN4, ARIH2, EMC10,
RHOF, ERFE, MXD3, YWHAH-AS1, CDC6, MKRN2OS, KCP, EEFSEC, POLD2, SLC16A5, PIGS, ZNF628, ZBED1, PPP1R26, TMEM115, MECR, AFAP1L1, SYMPK, ZNF620, CALM3, SLC25A26, DRC4, AMOTL2, HMGA1P4, AIG1,
PRR12, ANXA1, PLEKHA1, DUSP3, DPH6-DT, ANKS3, MGAT4B, TSLIG3C, VARS2, LOC401068, APP, CTDSPL, LRFN3, BACH1, PUDP, PARG, IRAK1, SNX9, HDAC3, NSUN5, PDK2, CCDC13, MEIG1, CAPN1, GIPC1,
CLPTM1, LPP-AS2, PAX8, CAPNS1, MARCHF2, HNRNPL, TEX28, S100A13, LASP1, TMEM51-AS1, ZNF414, LMAN2L, SBDSP1, GPS1, ARL13B, MIPEPP3, QTMAN, CHRNE, PYROXD2, ANXA3, S100A4, HOXA3, LINC01963, IDUA, ACAD9,
PAQR5, NUP210, CD22, LOC100130987, TSEN34, MACROD1, LOC100130705, H1-0, TOM1L1, ZNF180, SMAD6, CUEDC1, NMT1, LARS2, SLC66A2, MYO1C, ARHGAP23, DALRD3, XTBD1, TOP6BL, GGACT, KLC3, TELO2, ZSWIM9, HGD,
DENND1C, CTPS2, FANCD2OS, TGFBRAP1, MRPS7, C1orf116, GTPBP6, DVL1, PRR5-ARHGAP8, EMP1, CYFIP1, EIF4H, ALKBH6, PPP2R1A, PRODH, RNF224, PDXK, ANAPC16, SLC25A39, MED24, RASAL1, COA1, IGF2BP2, PHB1, PRELID1,
HAUS5, FAM86C2P, SEPTIN8, LOC100652758, AKT2, DDX52, RMND5B, STARD3NL, ZNF787, STXBP2, ZP3, DHRSX, HEXD, ZNF185, RFC2, NR1H2, DHRS2, CRYBG2, FKBP8, SPON1, BTBD2, ARK2N, ZNF837, RAPGEF3, PTGS1,
MAPK9, TSGA10, SEPTIN9, CLDN1, CCER2, PTPN23, GARIN5A, CNOT10, YWHAH, GJD3, SHKBP1, LOC100268168, SLC20A2, LSR, MST1R, PARD6A, RUFY1, GALR2, LSM3, ACP4, TGM1, PRICKLE1, RHOA, TUSC2, SYNE4,
MGLL, RABL6, MIR1915HG, ZSWIM7, RBPMS, ANKRD33B, PPP2R3B, DCTD, NAA10, AMIGO3, LDLRAD2, FLJ45513, AXL, HMCES, LINC01547, PPP5C, COX7A1, RAD23A, C19orf33, PCOTH, BCAM, ADH5, S100A1, GUCA1B, CHAF1A,
GAMT, DUS1L, RAB5C, CNKSR1, CSTF3, RTN4R, KIF9, EPS8L2, RFT1, CDC23, PFKFB3, UQCC5, CNN2, SNORD88B, FAM86DP, CCNB3, DUSP5, PPP2CA, MYO19, CHST3, ARL4C, BTBD6, CORIN, ARHGAP35, NSRP1,
TLCD4, CLVS1, SNAI3-AS1, HLTF, TRIM28, FSCN2, SHMT1, FBXO9, CYSTM1, MZT2A, AP3S1, INAFM1, ZNF524, HYAL3, CDC25A, HDGFL2, NEDD4L, ANKRD27, STS, C19orf47, SRP68, KDM3B, AK8, ALYREF, ARRDC1,
MCM2, ZNF576, KIAA1191, PAF1, SLC41A3, SLC5A10, RAB3IL1, SFT2D3, SHBG, KLF16, GNB1L, SNX2, CDKN2AIP, GYS1, CCDC97, NMRK1, GCHFR, PSMC5, THOC7, JOSD2, ARL16, NPHP1, LRRC20, TMEM14A, NME1-NME2,
ERAL1, KCTD1, EML2, SHROOM3, LOC100507487, PRR19, RASGRF1, STX10, SLC25A45, POLR2I, SCLY, MRPL12, CCND1, PDPR, RBM22, NMRAL1, MTFP1, REX1BD, ATG3, SPACA9, COQ2, PSPN, C6orf52, GIT1, ING2,
LSM4, SLX9, OGDH, FTH1, DHDH, CCDC183-AS1, ARPC4, EZR, UXS1, KRCC1, HIGD1A, FTSJ1, OVOL3, PRRG2, MSRB2, ZBTB47, MLXIPL, EPS8L1, TMEM139, MPRIP, PHAX, LSMEM1, TSR3, RNF123, ZNF653,
ANKRD31, UBE2M, BAIAP2L2, KLHL26, HMGN3-AS1, LLGL2, TCOF1, LOC100506990, UBXN6, CCHCR1, BRICD5, RPL22L1, LOC493754, JPX, ARHGEF4, CC2D1A, MIR1226, MACROH2A1, PRKACA, CCDC12, TPRA1, TMEM191A, MKRN2, HSBP1L1, ZC3H4,
PAFAH1B3, PDZK1, VPS26C, SPATC1L, CNOT3, ZNF580, ZACN, GSTP1, SFXN3, BGLAP, AGPAT3, TJP2, HHAT, ADAM10, RBFA, RAB11B, TUBGCP2, UPP1, CEP55, GP6, MVD, TOMM40, LOC145694, ZNF544, PROS1,
SLC5A4, DCAF1, ANO10, CCDC93, MYL12A, ADAM32, SAP30BP, SLC22A1, LOC399815, LENG1, BIRC5, ACD, HSPA4, COL4A3, VPS25, NOXA1, METTL2A, RBMS2, ATP5PD, PCBD1, MEF2B, MMS19, CDKL3, FLJ22184, RIPOR3,
TMEM169, NDFIP1, HYAL2, TUBA1B, CYTH2, ASF1B, CAMK2N2, MIR4685, SPHK2, CLCF1, MYL5, PDGFB, ANXA11, NFU1, TCF7L2, TUBB4B, MUM1, EPN1, ERICH1, HINT1, HEXIM1, DNAJC30, NUDCD2, ECT2, FAAHP1,
B4GALT7, ADM5, PAK4, GULP1, NAA80, RDH13, COMMD10, CNP, MCM6, SCRN1, HLA-DMB, HEMK1, FASTKD4, LRRC45, ELP6, ID2-AS1, MRPS5, CSRNP1, APOL2, TXNRD3, ATG7, CYP4V2, PSMD8, SCARA3, PLEKHB2,
ENDOV, SPINT2, SPATA2L, PARD6B, MET, PEMT, PACS2, MAP3K10, TLCD4-RWDD3, RAD51C, LRFN1, TMEM94, RHPN2, SAXO4, TIPE1, RAF1, TGFA, RBM42, TNFAIP1, ECI1, KRT10, FAIM, COL4A4, RFNG, NIPSNAP1,
MPHOSPH8, SAV1, LYG1, ZFAND2B, PDHB, TKT, TAF15, HMGN3, NPB, ACMSD, HSD17B11, RNASEH2A, SEMA3G, RAD9A, ATP5ME, SLC25A41, EBP, ITPK1, GNAT2, GRK6, UMPS, PKMYT1, RSAD1, SNURF

Low expression (618):
PPP1R11, UBB, DIP2B, LCMT2, ZNF222, NIPA1, IFT70B, ARID5B, PRKAR2A, TRIM4, RALGAPB, RNF216, MAPDA, TFCP2, CORO1A, MTLN, MIR564, PPIP5K2, HLA-L, SNTA1, SKIC3, SLC25A43, IGF2R, LARP4, IER5,
ACBD3, PACS1, LTN1, PFN4, UBE2L6, MARCKSL1, CLSTN3, CHD1, JAK1, TP53INP2, ZNF836, AGAP2, HLA-A, ZNF302, TDP2, HLA-H, LINC00847, ZNF816-ZNF321P, FBXO41, CBR3, MICAL1, GDF11, PNMA1, AMN1, SLC16A6,
CLIC4, FKBP5, MIER3, ZNF816, ZNF441, RIOK2, TXNIP, ATAT1, RAD21, NANOS1, HFE, PDLIM1, ZSCAN29, IAH1, XPR1, UQCRC2, HECTD1, ORAI2, AGAP2-AS1, UQCRH, ZNF512, ZNF433, SMKR1, GPR153, TMEM209,
SLC4A8, ZNF563, EBLN3P, KCNJ5-AS1, GRHPR, ZNF181, HLA-J, C1RL-AS1, TAF1, UQCRHL, BMERB1, MBNL3, KCTD15, ANKRD26, ATF3, AMDHD1, PRXL2A, VPS33A, ARSG, SYNE3, ZNF284, CDKAL1, PRKAR2A-AS1, H2BC6, MARCHF7,
SMAP1, DGKH, CEP350, ACSS1, C1RL, DPP7, UAP1L1, AQP11, SLC16A1-AS1, ZSCAN9, PRDM1, MAN1A1, B3GNT5, ZNF234, ZNF615, UBE2Q2, ZNF514, RHOBTB1, PRRC2C, CHD6, SIPA1, LRP4, EAF2, TRIM39, H4C8,
WDR3, KLF7, UBN2, MAGED1, HCFC2, KCTD12, BTG3, LYSMD3, UBR3, CYB5D1, TAF1A-AS1, TUBB3, PHGDH, THEM4, ROM1, H3C10, ZNF555, ARHGAP17, MCF2L2, ZFP69B, ZDHHC2, ZKSCAN1, A4GALT, SESN3, SLC7A6,
USP34, ZKSCAN8, ZNF888, CAMKK1, UCP2, TFR2, TRANK1, NMB, TRIM39-RPP21, CIMIP2B, BAG2, TMEM121, TMEM42, PLOD2, RICTOR, ZNF223, FAR1, SYNGR1, KLF9, KLHL20, AKAP13, ZNF546, ZNF320, DCAF17, BSCL2,
LRP3, HCG18, CFAP58, GPATCH2L, SLC16A1, PRR3, NRSN2, NRDC, NRSN2-AS1, MAGI2, TMEM101, PAAF1, RAB30, GATA3, MRPS18B, AKAP9, CD302, ATR, RUNX2, B3GAT2, LARP6, PAOX, STMP1, POGLUT3, SPATA9,
ZNF510, EEA1, CERS4, PHF14, PDE4D, SH3PXD2A, TOGARAM1, ARHGEF25, GRB10, EFNA2, EVL, POMT1, TNFRSF14, SOX12, SMG1, ZNF35, RAD21-AS1, SLC4A7, LETMD1, ZFC3H1, FEM1B, PHACTR1, ATL2, SLF1, WEE2-AS1,
CPQ, ICA1, LBH, DESI2, RBBP5, PARVB, ACE, GRK5, LNP1, CARS1, RBM12B-AS1, TGFB3, HK1, APC, BTG1, VPS13B, LY75-CD302, AGBL2, LEMD3, LMBR1L, GUSBP15, H2AJ, BHLHE41, ZNF562, MESP1,
CDKN1A, RTL8A, GAS6, ACADS, TSNAX-DISC1, HSPH1, LYST, FBXO6, MSH6, ZBTB33, DNAH7, ZNF155, RHOBTB3, TLE3, PDE4A, MCL1, RARRES1, DCAF10, SGK1, ARB2A, MAP4K3, DISC1, TP53RK, SHROOM1, NFIL3,
KMT2E, PROX2, HLA-G, LOC730098, IRF2BP2, GNG4, ATF2, UBE2R2, PUS10, PIAS1, FYN, CNN3, ZNF322, DTX3, REEP1, BZW2, CTSF, ZBTB37, AKAP19, ABCG2, COXFA4L2, CYP20A1, CREB1, MEX3A, TIA1,
ANKRD12, SESN2, EXOC1, STX16, PRKAB2, CPED1, CHURC1, E2F3, CBLB, MX2, ABCF1, TTLL5, TARBP1, DCAF16, CEBPZOS, HECW2, ZNF296, WIPF1, VPS35, HTT, MIA3, LINS1, CAMK1D, GNB4, TRIM27,
HEATR1, P2RX6, B3GALT4, ZNF706, TRIM26, ARFGEF2, NAAA, PDK1, ABT1, SCUBE3, TBX6, RAB31, C6orf62, LOC284600, LINC00265, POLR1HASP, TRIM13, TYW2, GPATCH2, MSMP, RASD2, FAM219A, ADCY3, GSDME, SYBU,
GPBP1, SATB1, FAM184A, MED12L, SEPTIN5, CYBRD1, AS3MT, PIKFYVE, FOXO3, HACD1, LOC100335030, STARD7, SPAG4, ZNF184, EEF1AKMT3, MGA, ZFR, COX20, WDFY1, DST, RIC1, FAM131A, RBPJ, AARS1, NAV2,
RPP21, ZNF281, KDM7A-DT, ZNF404, CMTM3, SMTN, RO60, EMILIN2, VCP, H2BC15, PLPP5, SMA4, PHTF1, CCNJL, SSR2, CMBL, BRD10, HCG11, P2RX5, NXF1, SERPINE2, GSTM3, RLIM, MARCHF6, ZCCHC7,
CSKMT, BMF, SNHG28, ACTR2, LNPEP, ZNF623, MTCL2, ZNF233, STK17A, RAB3B, LOC100287497, UHRF2, ZNF442, SPATA2, EBF4, INKA2, PCMTD1, PRKDC, TMEM150C, DGKA, METRNL, NBL1, SPAG17, ATAD2B, COL9A2,
HMGN4, AP4B1, EGFL7, IQGAP2, MED13L, CCDC77, MTIF2, RASL11A, IKZF2, ZSCAN12, BACE2, LPGAT1, RFLNB, P4HTM, POLR1H, ATM, NR2F1, MYL9, ZNG1E, KLHDC10, COL5A1, CADPS2, ZSCAN26, HSPB1, KMT2C,
FBXO43, RALGAPA1, GNE, RILP, KDM5B, TCF4, RIOX1, RAC2, PPP1R12B, MSANTD4, OAT, TAOK3, TBC1D16, PLXNA2, ITPRIP, PMS2CL, CKB, C1orf56, TCP11L1, NELFCD, RARB, HNRNPU, WNK1, DGKE, ZMYM6,
NEK10, SRP9, AMZ1, B4GALT5, KTI12, CCDC171, LTBP4, SEPT5-GP1BB, MDN1, CCNT1, ANKRD17, HLA-E, ZNF160, TACC1, CAPS2, ADAMTS4, GBA2, RBM20, RGP1, NR3C1, PGBD2, ARHGEF19, HHIPL2, ZNF625-ZNF20, SNORD15A,
RP9P, GPATCH11, RIMOC1, MIR4793, PAPSS2, ZC3H13, SEL1L, TOMM5, OLFML2A, BLCAP, BIRC6, PHLDA3, CSTF1, ZNF93, OSMR, H2BC5, ZNF3, CARMIL3, TCF7, ADM2, LOC286437, CRIP2, IGFBP4, EXOSC3, LYSMD1,
PHAF1, JRK, RPS6KC1, CCDC28B, H2BC4, KMT2A, TMEM69, ZBED5, RNF10, SEC22B, SLC13A3, ZHX1-C8orf76, NKD1, ATP8B2, MCC, CDC42SE1, RNF38, MYSM1, PLAA, MED23, CABYR, ARHGEF6, TMEM167B, SEPTIN3, SNX13,
SHF, DCAF12, NT5C, GOLGA7B, OS9, LOC100129484, LOC100653061, DYNC1I2, CIMAP1B, ZNF532, ZNF585B, MKLN1, ZNF12, CELSR3, DIRAS1, SAMD9L, CBX2, SAMD8, MIR1182, RGMB, ENSA, TNFRSF1B, CEP41, SSPN, SLX4IP,
DTD2, FAM107B, ADSS2, GDAP1, LOC100506071, MSI1, AP3M2, TMEM164, TGFB1, FMN1, FANCF, FRYL, NXPH4, NBEAL1, SSBP2, ZNF518A, ERCC8, NORAD, TRAF5, LPCAT1, KDM4C, PPP1R18, GABPB1, SIRT1, GTF3C4,
SMARCAD1, CBR3-AS1, CLNS1A, FAM43A, SCARB1, FAM91A1, RGS10, NCR3LG1, VMA21, PEG10, SLC29A4, ITPR2, PSME4, MDM2, UHMK1, TEX261, JARID2, KHDC1

Gene set: HEC-1-A
